PMC9630632-Table1.XLSX-diff Exp genes-Group 1 Vs 2 AND Group 2 Vs 3 NOT Group 1 Vs 3 NR4A2
Homo sapiens, Enrichr library Rummagene transcription factors

Study: PMC9630632
Set type: gene sets mined from supplementary tables of open-access papers
Resource: https://rummagene.com/

Genes (473):
ABCA13, ACAN, ACE2, ACOD1, ACP7, ACTG2, AFP, AGR3, AGTR1, AKR1B10, AKR1B15, ALB, ALKAL2, ALX1, ALX3, AMTN, ANKRD1, ANTXRL, ANXA8, ANXA8L1, AQP5, ARL14, ARL9, ART3, ATP6V1C2,
AWAT2, B3GNT5, BARX1, BBOX1, BCL11A, BCL2A1, BMPR1B, BNC1, BPI, C1QL2, C1QL4, CA6, CA9, CALB2, CALCA, CAMKV, CAPN6, CAPN8, CASP14, CBLN2, CCDC175, CCDC196, CCKBR, CCL18, CCL20,
CCL3, CCL3L1, CCL3L3, CCL7, CCNA1, CCNE1, CDCA7, CDH19, CDKN2A, CENPW, CHI3L1, CHODL, CHRDL2, CHRM3, CHST4, CLDN10, CLDN16, CLDN6, CLEC2L, CLSTN2, CMTM5, CNGB1, COL11A2, COL19A1, COL22A1,
COL26A1, COL9A1, COL9A3, CPA4, CRABP1, CRHR1, CRISP2, CRLF1, CRYAB, CST5, CST9, CST9L, CST9LP1, CTSL, CTSV, CWH43, CXCL1, CXCL10, CXCL2, CXCL3, CXCL5, CXCL6, CYP2F1, CYP2F2P, CYP4A11,
CYP4A22, DACH1, DCHS2, DDN, DEFB1, DKK1, DLK1, DLX5, DLX6, DMRT1, DMRTA2, DNER, DSC3, DSG1, DSG3, DUSP9, ECEL1, EDAR, ELF5, ELOVL2, EMILIN3, EN1, EPHX3, ERBB4, ERICH5,
ETV3L, FABP7, FADS6, FAM3D, FCAMR, FERMT1, FGF10, FGFBP1, FOLR1, FOXC1, FOXG1, FOXL2, FSD1, FTCD, FZD9, G6PC2, GABBR2, GABRA5, GABRE, GABRG3, GABRP, GAL, GDF5, GFRA3, GHRH,
GHRHR, GJB3, GJB6, GLRA3, GP2, GPR12, GPR156, GRIA2, GSDMC, GSTA1, GSTA2, GSTA3, GSTA5, HAPLN3, HORMAD1, HOXD13, HPDL, HRCT1, HRK, HTR3A, IDO1, IGF2BP2, IGF2BP3, IGFALS, IGSF23,
IL12RB2, IL1R2, IL22RA2, IL36RN, INA, IRX6, ISL2, ITPRID1, IVL, KBTBD12, KCNB2, KCNC2, KCNE5, KCNG1, KCNH1, KCNK5, KCNQ4, KCNS1, KIF12, KIR2DL1, KIR2DL2, KIR2DL3, KIR2DL4, KIR2DL5A, KIR2DL5B,
KIR2DP1, KIR2DS1, KIR2DS2, KIR2DS3, KIR2DS4, KIR2DS5, KIR3DL1, KIR3DL2, KIR3DL3, KIR3DP1, KIR3DS1, KLHDC7A, KLHDC7B, KLHL34, KLK5, KLK6, KLK7, KLK8, KRT16, KRT222, KRT4, KRT6A, KRT6B, KRT6C, KRT75,
KRT79, KRT81, KRT83, KRT85, KRT9, LAMP3, LBP, LCN2, LCT, LEMD1, LGR5, LHFPL7, LINC02210-CRHR1, LMO1, LOXL4, LPO, LRP1B, MALRD1, MAPK4, MAPT, MARCO, MATN4, MDGA2, MELTF, MGAM2,
MIA, MMP12, MMP20, MMP7, MOG, MOGAT1, MS4A8, MSANTD3-TMEFF1, MSLN, MT1X, MT2A, MUC16, NANOG, NANOGP1, NANOGP8, NAT1, NAT2, NCAN, NCCRP1, NCMAP, NEK10, NIPAL4, NKX1-2, NKX2-5, NLRP2,
NLRP5, NLRP7, NOL4, NPFFR1, NPY1R, NR2E1, NRTN, NTSR1, NXNL2, OCA2, ODAM, OLAH, OLFM4, OOEP, OPRK1, ORM1, ORM2, OTOG, OXGR1, PADI2, PADI3, PCARE, PCDH8, PDZK1, PDZK1P1,
PEBP4, PGBD5, PGLYRP4, PGPEP1L, PGR, PHF24, PHGDH, PHGR1, PKP1, PLA2G4A, PLA2G4E, PNLDC1, PNMA3, POLR2F, POU4F1, POU5F1, POU5F1B, PPARGC1A, PPP1R14C, PRKAG3, PROM1, PRR18, PRSS1, PRSS12, PRSS2,
PRSS3, PRSS33, PRSS3P2, PSAT1, PSORS1C2, PTCHD1, PTPRT, PTX3, PVALB, QRFPR, RAET1E, RAET1G, RAET1L, RARRES1, RASGEF1C, RBM46, RDH10, RFX4, RGR, RHCG, RLBP1, RNF222, ROPN1, ROPN1B, ROS1,
RPRM, RSPO2, S100A2, S100A7, S100A7A, S100A7P3, S100A8, S100A9, S100B, S100G, SBSN, SCEL, SCGB3A2, SCRG1, SCUBE2, SEC14L4, SERPINA11, SERPINA6, SERPINB2, SERPINB5, SERPINB7, SFRP1, SH3GL3, SHC4, SIX3,
SLC15A1, SLC1A6, SLC22A16, SLC26A9, SLC28A1, SLC2A14, SLC2A3, SLC30A10, SLC39A12, SLC6A14, SLC6A15, SLC6A2, SLC6A4, SLCO1A2, SLCO5A1, SLPI, SLURP1, SMOC1, SMPX, SNORC, SOSTDC1, SOX11, SOX6, SOX8, SPAG6,
SPATA4, SPHKAP, SPIB, SPPL2C, SRARP, SRSF12, STAC, STAC2, STC2, STEAP1, STEAP1B, STPG4, SULT1E1, SUN3, SYNPO2L, SYT1, SYT9, TAFA3, TAFA4, TAGLN3, TAT, TDRD12, TEX15, TF, TFF1,
TGM5, TLX1, TMC3, TMCC2, TMEFF1, TMEM171, TMEM213, TMEM26, TMEM74, TMPRSS12, TMPRSS5, TMSB15A, TNIP3, TPRG1, TPSG1, TRIM15, TRIML2, TRPM8, TTYH1, TUBA3C, TUBA3D, TUNAR, UCHL1, UCP1, UGT2B10,
UGT2B11, UGT2B15, UGT2B17, UGT2B28, UGT2B4, UGT2B7, UGT8, ULBP1, ULBP2, ULBP3, UPK1B, VGLL1, VSTM2A, VSTM5, VXN, WIF1, WNK4, WNT6, ZFP42, ZIC1, ZIC4, ZNF121, ZP2
